Relations of Homo sapiens AK4P1 in curated interaction databases, through Pathway Commons

AK4P1 interacts with DDX39A (BioGRID) [PMID 32393512].